left lung alveolar system
Mus musculus, Alliance of Genome Resources curated wild-type expression

Identifier: EMAPA:19001
Parent terms: is a alveolar system; part of left lung
Child terms with annotated genes: left lung alveolus (2)
Aspect: anatomical structure

Genes expressed here (1):
- Mir154 (microRNA 154): (TS27, RNA in situ) PMID:32252341; (TS28, RNA in situ) PMID:32252341; 1 more

Further genes annotated to more specific terms (2):
- Foxa1 (forkhead box A1)
- Pdlim7 (PDZ and LIM domain 7)
